Alligator mississippiensis: curated Gene Ontology annotations
Source: UniProt-GOA
Evidence codes: EXP inferred from experiment; IDA direct assay; ISS sequence or structural similarity

G protein-coupled opsin signaling pathway (biological process, GO:0016056)
- RHO (Rhodopsin): involved in, ISS

RNA splicing (biological process, GO:0008380)
- WT1 (Wilms tumor protein homolog): involved in, ISS

absorption of visible light (biological process, GO:0016038)
- RHO: involved in, ISS

activin receptor signaling pathway (biological process, GO:0032924)
- Q3SCJ9 (Inhibin beta A chain): involved in, ISS

adenylate cyclase-activating G protein-coupled receptor signaling pathway (biological process, GO:0007189)
- VIP (Vasoactive intestinal peptide): involved in, ISS

adrenal cortex formation (biological process, GO:0035802)
- WT1: involved in, ISS

adrenal gland development (biological process, GO:0030325)
- WT1: involved in, ISS

branching involved in ureteric bud morphogenesis (biological process, GO:0001658)
- WT1: involved in, ISS

camera-type eye development (biological process, GO:0043010)
- WT1: involved in, ISS

cellular response to gonadotropin stimulus (biological process, GO:0071371)
- WT1: involved in, ISS

cholesterol efflux (biological process, GO:0033344)
- APOE (Apolipoprotein E): involved in, ISS

chylomicron remnant clearance (biological process, GO:0034382)
- APOE: involved in, ISS

diaphragm development (biological process, GO:0060539)
- WT1: involved in, ISS

epithelial cell differentiation (biological process, GO:0030855)
- WT1: involved in, ISS

germ cell development (biological process, GO:0007281)
- WT1: involved in, ISS

glomerulus development (biological process, GO:0032835)
- WT1: involved in, ISS

gonad development (biological process, GO:0008406)
- WT1: involved in, ISS

heart development (biological process, GO:0007507)
- WT1: involved in, ISS

hematopoietic progenitor cell differentiation (biological process, GO:0002244)
- Q3SCJ9: involved in, ISS

hemoglobin biosynthetic process (biological process, GO:0042541)
- Q3SCJ9: involved in, ISS

high-density lipoprotein particle assembly (biological process, GO:0034380)
- APOE: involved in, ISS

intermediate-density lipoprotein particle clearance (biological process, GO:0071831)
- APOE: involved in, ISS

lipoprotein biosynthetic process (biological process, GO:0042158)
- APOE: involved in, ISS

mRNA stabilization (biological process, GO:0048255)
- VIP: involved in, ISS

male genitalia development (biological process, GO:0030539)
- WT1: involved in, ISS

male gonad development (biological process, GO:0008584)
- Q3SCJ9: involved in, ISS

mesenchymal to epithelial transition (biological process, GO:0060231)
- WT1: involved in, ISS

metanephric S-shaped body morphogenesis (biological process, GO:0072284)
- WT1: involved in, ISS

metanephric mesenchyme development (biological process, GO:0072075)
- WT1: involved in, ISS

negative regulation of DNA-templated transcription (biological process, GO:0045892)
- WT1: involved in, ISS

negative regulation of G1/S transition of mitotic cell cycle (biological process, GO:2000134)
- Q3SCJ9: involved in, ISS

negative regulation of amyloid fibril formation (biological process, GO:1905907)
- APOE: involved in, ISS

negative regulation of apoptotic process (biological process, GO:0043066)
- WT1: involved in, ISS

negative regulation of cell growth (biological process, GO:0030308)
- WT1: involved in, ISS
- Q3SCJ9: involved in, ISS

negative regulation of cell population proliferation (biological process, GO:0008285)
- Q3SCJ9: involved in, ISS

negative regulation of female gonad development (biological process, GO:2000195)
- WT1: involved in, ISS

negative regulation of metanephric glomerular mesangial cell proliferation (biological process, GO:0072302)
- WT1: involved in, ISS

negative regulation of translation (biological process, GO:0017148)
- WT1: involved in, ISS

odontogenesis (biological process, GO:0042476)
- Q3SCJ9: involved in, ISS

ovarian follicle development (biological process, GO:0001541)
- Q3SCJ9: involved in, ISS

podocyte differentiation (biological process, GO:0072112)
- WT1: involved in, ISS

positive regulation of DNA-templated transcription (biological process, GO:0045893)
- WT1: involved in, ISS

positive regulation of amyloid-beta clearance (biological process, GO:1900223)
- APOE: involved in, ISS

positive regulation of apoptotic process (biological process, GO:0043065)
- WT1: involved in, ISS

positive regulation of erythrocyte differentiation (biological process, GO:0045648)
- Q3SCJ9: involved in, ISS

positive regulation of extrinsic apoptotic signaling pathway in absence of ligand (biological process, GO:2001241)
- Q3SCJ9: involved in, ISS

positive regulation of heart growth (biological process, GO:0060421)
- WT1: involved in, ISS

positive regulation of male gonad development (biological process, GO:2000020)
- WT1: involved in, ISS

positive regulation of metanephric ureteric bud development (biological process, GO:2001076)
- WT1: involved in, ISS

positive regulation of peptide hormone secretion (biological process, GO:0090277)
- GRP (Gastrin-releasing peptide): involved in, ISS

positive regulation of phospholipase C-activating G protein-coupled receptor signaling pathway (biological process, GO:1900738)
- GRP: involved in, ISS

positive regulation of transcription by RNA polymerase II (biological process, GO:0045944)
- Q3SCJ9: involved in, ISS

posterior mesonephric tubule development (biological process, GO:0072166)
- WT1: involved in, ISS

progesterone secretion (biological process, GO:0042701)
- Q3SCJ9: involved in, ISS

prolactin secretion (biological process, GO:0070459)
- VIP: involved in, ISS

proton motive force-driven ATP synthesis (biological process, GO:0015986)
- MT-ATP6 (ATP synthase F(0) complex subunit a): involved in, ISS

proton transmembrane transport (biological process, GO:1902600)
- MT-ATP6: involved in, ISS

regulation of DNA-templated transcription (biological process, GO:0006355)
- WT1: involved in, ISS

regulation of animal organ formation (biological process, GO:0003156)
- WT1: involved in, ISS

regulation of follicle-stimulating hormone secretion (biological process, GO:0046880)
- Q3SCJ9: involved in, ISS

regulation of transcription by RNA polymerase II (biological process, GO:0006357)
- WT1: involved in, ISS
- Q3SCJ9: involved in, ISS

removal of superoxide radicals (biological process, GO:0019430)
- MB (Myoglobin): involved in, ISS

response to antibiotic (biological process, GO:0046677)
- HSP90a (Histidine kinase/HSP90-like ATPase domain-containing protein): involved in, ISS

response to cold (biological process, GO:0009409)
- HSP70A (Heat shock protein 70A): involved in, ISS
- HSP90a: involved in, ISS
- HSP60 (60 kDa heat shock protein, mitochondrial): involved in, ISS

response to heat (biological process, GO:0009408)
- HSP70A: involved in, ISS
- HSP90a: involved in, ISS

roof of mouth development (biological process, GO:0060021)
- Q3SCJ9: involved in, ISS

sex determination (biological process, GO:0007530)
- WT1: involved in, ISS

thorax and anterior abdomen determination (biological process, GO:0007356)
- WT1: involved in, ISS

tissue development (biological process, GO:0009888)
- WT1: involved in, ISS

transducin-mediated opsin signaling pathway (biological process, GO:0141190)
- RHO: involved in, ISS

triglyceride-rich lipoprotein particle clearance (biological process, GO:0071830)
- APOE: involved in, ISS

ureteric bud development (biological process, GO:0001657)
- WT1: involved in, ISS

vasculogenesis (biological process, GO:0001570)
- WT1: involved in, ISS

very-low-density lipoprotein particle clearance (biological process, GO:0034447)
- APOE: involved in, ISS

visceral serous pericardium development (biological process, GO:0061032)
- WT1: involved in, ISS

11-cis retinal binding (molecular function, GO:0005502)
- RHO: enables, ISS

D-mannose binding (molecular function, GO:0005537)
- P86928 (Intelectin-like protein): enables, IDA PMID:22085437

DNA-binding transcription activator activity, RNA polymerase II-specific (molecular function, GO:0001228)
- WT1: enables, ISS

DNA-binding transcription factor activity (molecular function, GO:0003700)
- WT1: enables, ISS (has input UniProtKB:P08046)

G protein-coupled photoreceptor activity (molecular function, GO:0008020)
- RHO: enables, ISS

L-lactate dehydrogenase (NAD+) activity (molecular function, GO:0004459)
- LDHA (L-lactate dehydrogenase A chain): enables, ISS
- LDHB (L-lactate dehydrogenase B chain): enables, ISS

cytochrome-c oxidase activity (molecular function, GO:0004129)
- MT-CO2 (Cytochrome c oxidase subunit 2): enables, ISS

cytokine activity (molecular function, GO:0005125)
- Q3SCJ9: enables, ISS

double-stranded methylated DNA binding (molecular function, GO:0010385)
- WT1: enables, ISS

hemi-methylated DNA-binding (molecular function, GO:0044729)
- WT1: enables, ISS

heparan sulfate proteoglycan binding (molecular function, GO:0043395)
- APOE: enables, ISS

heparin binding (molecular function, GO:0008201)
- APOE: enables, ISS

identical protein binding (molecular function, GO:0042802)
- APOE: enables, ISS

low-density lipoprotein particle receptor binding (molecular function, GO:0050750)
- APOE: enables, ISS

mannan binding (molecular function, GO:2001065)
- P86928: enables, IDA PMID:22085437

neuropeptide hormone activity (molecular function, GO:0005184)
- VIP: enables, ISS

nitrite reductase activity (molecular function, GO:0098809)
- MB: enables, ISS

oxygen carrier activity (molecular function, GO:0005344)
- MB: enables, ISS

peroxidase activity (molecular function, GO:0004601)
- MB: enables, ISS

phosphopyruvate hydratase activity (molecular function, GO:0004634)
- Q9PVK2 (Alpha-enolase): enables, ISS

proton channel activity (molecular function, GO:0015252)
- MT-ATP6: enables, ISS

sequence-specific DNA binding (molecular function, GO:0043565)
- WT1: enables, ISS

transcription cis-regulatory region binding (molecular function, GO:0000976)
- WT1: enables, ISS

type 1 vasoactive intestinal polypeptide receptor binding (molecular function, GO:0031891)
- VIP: enables, ISS

zinc ion binding (molecular function, GO:0008270)
- WT1: enables, ISS

activin A complex (cellular component, GO:0043509)
- Q3SCJ9: part of, ISS

cytoplasm (cellular component, GO:0005737)
- CRYAA (Alpha-crystallin A chain): located in, ISS
- WT1: located in, ISS
- HSP90a: located in, ISS

extracellular matrix (cellular component, GO:0031012)
- APOE: located in, ISS

extracellular region (cellular component, GO:0005576)
- ppy (Pancreatic polypeptide): located in, ISS
- Q3SCJ9: located in, ISS
- GRP: located in, ISS
- APOC2 (Apolipoprotein C-II): located in, ISS
- APOE: located in, ISS
- P86928: located in, IDA PMID:22085437
- APOC1 (Apolipoprotein C-I): located in, ISS

high-density lipoprotein particle (cellular component, GO:0034364)
- APOE: part of, ISS

inhibin A complex (cellular component, GO:0043512)
- Q3SCJ9: part of, ISS

intermediate-density lipoprotein particle (cellular component, GO:0034363)
- APOE: part of, ISS

low-density lipoprotein particle (cellular component, GO:0034362)
- APOE: part of, ISS

membrane (cellular component, GO:0016020)
- RHO: located in, EXP PMID:8654500; located in, ISS

mitochondrial inner membrane (cellular component, GO:0005743)
- MT-CO2: located in, ISS

nuclear speck (cellular component, GO:0016607)
- WT1: located in, ISS

nucleoplasm (cellular component, GO:0005654)
- WT1: located in, ISS

nucleus (cellular component, GO:0005634)
- CRYAA: located in, ISS
- WT1: located in, ISS
- HSP90a: located in, ISS

photoreceptor disc membrane (cellular component, GO:0097381)
- RHO: located in, ISS

plasma membrane (cellular component, GO:0005886)
- RHO: located in, ISS

proton-transporting ATP synthase complex (cellular component, GO:0045259)
- MT-ATP6: part of, ISS

respiratory chain complex IV (cellular component, GO:0045277)
- MT-CO2: part of, ISS

sarcoplasm (cellular component, GO:0016528)
- MB: located in, ISS

secretory granule lumen (cellular component, GO:0034774)
- GRP: located in, ISS

very-low-density lipoprotein particle (cellular component, GO:0034361)
- APOE: part of, ISS
